microRNA set: GO0035025 positive regulation of rho protein signal transduction
Species: Mus musculus
Database: miEAA, miRWalk GO mature

microRNAs (4):
mmu-miR-297a-5p, mmu-miR-362-5p, mmu-miR-223-3p, mmu-miR-7b-5p
